positive regulation of homotypic cell-cell adhesion
Mus musculus, Gene Ontology annotations

Any process that activates or increases the frequency, rate, or extent of homotypic cell-cell adhesion.

Identifier: GO:0034112
Parent terms: is a positive regulation of cell-cell adhesion; is a regulation of homotypic cell-cell adhesion
Regulates: positively regulates homotypic cell-cell adhesion
Child terms with annotated genes: positive regulation of erythrocyte aggregation (1); positive regulation of platelet aggregation (12)
Aspect: biological process
Evidence codes: IEA electronic annotation; ISO sequence orthology; ISS sequence or structural similarity

Genes annotated directly (3):
- Ccl5 (C-C motif chemokine ligand 5): involved in, ISS; IEA; ISO
- Jak1 (Janus kinase 1): involved in, ISO
- Ank3 (ankyrin 3, epithelial): involved in, ISS; ISO

Genes annotated directly: involved in, IEA; ISO (4):
Plpp3, Ctnnb1, Tnfsf11, Plaur

Further genes annotated to more specific terms (13):
F11r, Il6ra, Pdpn, Emilin2, Il6, Vwf, Ctsg, Emilin1, Lgals1, Mfsd2b, Htr2a, Mmrn1, Jak2
